Organism: Rattus norvegicus
Source: miEAA, GO Annotations indirect mature

microRNAs (1):
rno-miR-145-5p

microRNA set: acetylcholine-mediated vasodilation involved in regulation of systemic arterial blood pressure (GO:0003069)
